# escort cell

Organism: Drosophila melanogaster
Source: FlyBase phenotype annotations (phenotypic class, or the anatomical structure affected)

Somatic cell type with squamous morphology found in regions 1 and 2a of the germarium. These cells send out thin cytoplasmic processes which envelop cystoblasts and cysts for several days prior to follicle cell formation. Their extensions move posteriorly with developing cystoblasts, while the cell bodies are stable and do not cross the 2a/2b boundary in the germarium. More posteriorly located escort cells have a higher rate of apoptosis.

Genes whose perturbation gives this phenotype (5):
- bam (bag of marbles): bam<Δ86> (increased number) PMID:16198292
- sov (small ovary): sov<del1> (progressive, somatic clone) PMID:30389853
- Sxl (Sex lethal): Sxl<f4> (increased number) PMID:16198292
- tai (taiman): tai<k15101> (somatic clone) PMID:21423150
- vret (vreteno): vret<15> PMID:21831924; vret<148-60> PMID:21831924; vret<1B> PMID:21831924

Identifier: FBbt:00006049
Synonyms: EC; IGS; inner germarial sheath cell; inner germarium sheath cell; inner sheath cell
Parent terms: is a somatic cell of ovariole; part of germarium
